BAG5
Homo sapiens, miEAA, NPInter mature

microRNAs (10):
hsa-miR-145-3p, hsa-miR-155-3p, hsa-miR-2110, hsa-miR-3133, hsa-miR-3183, hsa-miR-33a-3p, hsa-miR-424-3p, hsa-miR-495-3p, hsa-miR-615-3p, hsa-miR-93-3p
